# ZNF384 GM12878 HG19

Organism: Homo sapiens
Source: ChEA3, ENCODE ChIP-seq library
Content: genes bound by the factor in one ENCODE ChIP-seq experiment

Putative targets (1848):
ABCD2, ABCD4, ABCE1, ABCF3, ABHD12, ABHD13, ABI1, ACAD11, ACAD8, ACADSB, ACAT1, ACBD3, ACBD6, ACIN1, ACO2, ACTA2, ACTL6A, ADAM17, ADAR, ADAT1, ADCK1, ADGRG5, ADI1, ADPRS, AFF4,
AFG1L, AFG2B, AFTPH, AGBL3, AGO1, AGO3, AGPAT4, AK9, AKAP8, ALAS1, ALDH18A1, ALDH4A1, ALDH5A1, ALG10, ALG14, ALG8, ALG9, ALKBH3, ALPK1, AMDHD2, AMPD2, AMZ2P1, ANAPC13, ANG, ANGEL1,
ANGEL2, ANKFY1, ANKRA2, ANKRD13C, ANKRD13C-DT, ANKRD33B, ANKRD37, ANKRD44, ANKRD46, ANKRD49, ANP32E, ANXA3, AOAH, AP1G1, AP4E1, AP4M1, APAF1, APEH, APIP, APOBEC3B, APOBEC3C, APOLD1, APPBP2, APTX, AQR,
ARAP2, ARB2A, ARFGAP2, ARFGEF2, ARGLU1, ARHGAP18, ARHGEF2, ARID4B, ARL10, ARL15, ARL3, ARL5A, ARL8B, ARMC7, ARMC8, ARMCX5-GPRASP2, ARMCX6, ARPP19, ARV1, ASAH1, ASNSD1, ASPSCR1, ASXL1, ATF7IP2, ATG4B,
ATL3, ATP10D, ATP5MC3, ATP5MF, ATP5MF-PTCD1, ATP6V0A1, ATP6V0D1, ATPAF2, ATPSCKMT, AUP1, AURKAIP1, AZGP1, AZI2, AZIN1, B3GAT3, B4GALT1, B4GALT7, B9D2, BANK1, BAZ2A, BBS1, BBS10, BBX, BCAT2, BCHE,
BCKDHB, BCL10, BCL11A, BCL6, BCO1, BCS1L, BDNF-AS, BFAR, BIRC6, BLNK, BLOC1S5, BLOC1S5-TXNDC5, BMI1, BMS1, BMS1P4, BNIP2, BORCS5, BPGM, BRAT1, BRD3OS, BRIP1, BSCL2, BTAF1, BTD, BTF3L4,
BTG2, BTK, BTRC, BUB1B, BUD13, BYSL, C1D, C1GALT1C1, C1QBP, C1RL, C2CD3, C2CD5, C8G, CAB39L, CABIN1, CAGE1, CAHM, CALCOCO1, CALCOCO2, CALCRL, CAMK2D, CANT1, CAPNS1, CARD8, CASP8,
CASP9, CASS4, CATSPERG, CBR4, CC2D2A, CCDC12, CCDC142, CCDC157, CCDC191, CCDC22, CCDC50, CCDC61, CCDC66, CCDC82, CCL22, CCL3, CCND2, CCND3, CCNK, CCNT1, CCNT2, CCPG1, CCR7, CCT6B, CD1A,
CD200, CD244, CD27, CD28, CD46, CD48, CD52, CD55, CD70, CD74, CD79A, CD80, CD96, CDC27, CDC42, CDC50A, CDC73, CDCA5, CDCA7L, CDCA8, CDH10, CDK12, CDK17, CDKN2C, CDON,
CELF1, CENPA, CENPM, CENPP, CENPQ, CENPU, CEP120, CEP131, CEP135, CEP290, CEP44, CERS5, CES2, CES3, CETN4P, CFAP251, CGRRF1, CHCHD1, CHD2, CHD4, CHD9, CHMP7, CHP1, CIAO1, CIAO2B,
CIAO3, CIAPIN1, CIP2A, CLASP1, CLEC16A, CLEC17A, CLEC2D, CLEC6A, CLK1, CLP1, CLPB, CLPP, CLPX, CMTM3, CMTR1, CNIH1, CNIH4, CNNM2, CNOT2, CNOT6L, CNOT7, CNP, CNPPD1, CNPY4, CNST,
COA4, COA5, COL6A4P1, COMMD4, COMTD1, COP1, COPS5, COPS7A, COPS7B, COPS9, COPZ1, COQ3, COQ9, CORO1C, CORO7, CORO7-PAM16, COX10, COX16, COX19, COX7A2, COX7C, COX8A, CPEB3, CPNE4, CPSF2,
CRACR2A, CRCP, CREB3, CREM, CRKL, CRLF2, CRLS1, CRTAP, CRX, CRY2, CSDE1, CSNK1G3, CSPP1, CSTF3, CTC1, CTDSPL2, CTH, CTIF, CTNNB1, CTNNBL1, CTNND1, CTPS2, CTR9, CUEDC2, CUL3,
CUL4A, CUL7, CUTA, CUTC, CWC22, CXCR4, CXCR5, CXXC4, CYB561D1, CYB561D2, CYB5B, CYB5D2, CYB5R5, CYBRD1, CYCS, CYP39A1, CYP51A1, CYTOR, DAGLB, DAP3, DBNL, DCAF1, DCAF12, DCAF16, DCAF7,
DCDC1, DCK, DCLRE1B, DCP1A, DCPS, DCTN5, DCUN1D5, DDI2, DDIT4, DDX20, DDX24, DDX27, DDX47, DDX52, DDX55, DDX6, DENND4B, DENR, DEPDC5, DESI1, DGKH, DHFR2, DHPS, DHRS13, DHRS3,
DHRS4, DHX15, DHX29, DHX33, DHX36, DHX37, DIAPH1, DIP2B, DIS3, DKK2, DLGAP1-AS1, DMTF1, DNAAF4-CCPG1, DNAJB9, DNAJC1, DNAJC11, DNAJC14, DNAJC19, DNAJC2, DNAJC24, DNAJC8, DNM1L, DNM2, DNMT3A, DNTTIP2,
DPF3, DPH1, DPH5, DPP8, DPP9, DPY19L3, DPY19L4, DRAP1, DSTYK, DTD1, DTWD1, DUS3L, DUSP10, DUSP16, DUSP18, DXO, DYNC2I1, DYNC2I2, DYNLL1, DYNLRB1, DZANK1, DZIP3, E2F2, E4F1, EAPP,
EARS2, EBF1, EBI3, ECH1, ECHDC2, ECM2, EEF1G, EEFSEC, EFHD1, EHD3, EID2B, EIF1AD, EIF1B, EIF1B-AS1, EIF2B4, EIF2D, EIF3D, EIF3E, EIF3G, EIF3J, EIF3L, EIF4A2, EIF4E2, EIF6, ELAC2,
ELK3, ELMOD3, ELOF1, ELOVL5, ELP2, ELP4, EMP1, ENSA, ENTPD7, ENY2, EP300, EPAS1, EPC1, EPHB1, EPRS1, EPS8, ERAP1, ERBIN, ERCC5, ERCC6L2-AS1, ERI1, ERMN, ERMP1, ERO1B, ESR1,
EVI2B, EXD3, EXO5, EXOC6B, EXPH5, EYA1, F2R, FAAH2, FABP5P3, FAF1, FAHD1, FAM114A2, FAM120B, FAM131A, FAM133B, FAM151B, FAM162A, FAM167A, FAM204A, FAM32A, FAM3C, FAM86C1P, FANCC, FANCD2, FANCI,
FARSA, FBN1, FBXL17, FBXL2, FBXL5, FBXL9P, FBXO6, FBXW2, FCRL5, FDXACB1, FEM1B, FGF12, FGF9, FGGY, FHIP2A, FIG4, FIS1, FITM2, FKBP2, FLI1, FMO4, FNBP4, FOS, FRG1, FUNDC1,
FUS, FUT4, GABPA, GAD1, GALM, GALNT4, GALT, GANAB, GATA3, GBE1, GBP1, GCC2, GCN1, GDPD1, GEMIN4, GEMIN8, GET1, GET3, GFM1, GHDC, GIMAP2, GIMAP5, GIN1, GLIDR, GLIPR1L2,
GLO1, GLOD4, GLT8D1, GLYCTK, GMFG, GMPS, GNB2, GNG11, GNL3, GNPTG, GNS, GOLGA1, GOLGA7, GORAB, GOSR1, GOT2, GPALPP1, GPAM, GPCPD1, GPD2, GPKOW, GPR171, GPR183, GRPEL1, GRSF1,
GTF2F2, GTF2H1, GTPBP10, GUCY1A1, GUSB, GUSBP1, GUSBP11, GYG1, GYPC, GZMK, GZMM, H1-10, H1-10-AS1, H2AC11, H3C11, H4C4, HACL1, HAGH, HBS1L, HCAR3, HCFC1R1, HDAC2, HDAC4, HDAC8, HDDC3,
HDHD3, HEATR5A, HECTD1, HELQ, HEMK1, HERC6, HERPUD2, HIBADH, HIC1, HIF1A, HIF1AN, HINT1, HINT3, HIP1, HIVEP2, HLA-DQA1, HLX, HMGB1, HMGCS1, HMGN3, HMGN5, HNRNPA1L2, HNRNPA2B1, HNRNPAB, HNRNPUL1,
HOOK2, HPD, HPS3, HPS5, HSBP1, HSD17B11, HSD3B7, HSP90B1, HSPA2, HSPBAP1, HSPD1, HSPE1, HSPE1-MOB4, HYAL3, HYCC1, HYCC2, HYKK, IARS2, ICE2, ID3, IDUA, IER3IP1, IFFO1, IFIT2, IFIT5,
IFNA2, IFNGR1, IFT140, IFT38, IFT46, IFT56, IFT80, IGF2BP1, IGHMBP2, IKZF3, IKZF5, IL12RB1, IL18RAP, IL21R, IL23R, IL2RA, IL2RG, IL3RA, ILK, IMMT, IMP4, ING3, INKA2, INO80C, INO80D,
INTS10, INTS12, INTS9, IPO11, IPO4, IQCC, IQCE, IQGAP3, IRAK2, IRF2BP1, IRF3, ISG20, ITCH, ITFG2, ITGA10, ITSN2, JADE1, JADE2, JCHAIN, JMJD1C, JMJD4, JMJD6, JUNB, JUP, KBTBD3,
KBTBD4, KCNC3, KCNT1, KCTD21, KCTD5, KDM1A, KDM2B, KDM4A, KDM5B, KIAA0825, KIDINS220, KIF20A, KIF22, KIF23, KIF24, KIF27, KIF3B, KIF9, KLC1, KLF12, KLHDC1, KLHDC9, KLHL18, KLHL27, KLHL6,
KLHL7, KLHL9, KMT5A, KPNA2, KPNA6, KPTN, KRI1, KTN1-AS1, KXD1, KYAT1, L3MBTL2, LAMP2, LAMTOR5, LANCL2, LAPTM4A, LAPTM4B, LARS2, LATS1, LBR, LCMT2, LDAF1, LDHA, LENG8, LGMN, LIG4,
LILRB1, LIN52, LIN7C, LINC00921, LINC01530, LIX1L, LMAN2, LMLN, LMNB1, LOH12CR2, LOXL3, LPGAT1, LRBA, LRCH4, LRR1, LRRC28, LRRC47, LRRC56, LRRC70, LRRC8A, LRRC8B, LRRIQ1, LSG1, LSM3, LSP1,
LTN1, LTV1, LUC7L, LUZP6, LY86, LY96, LYRM4, M6PR, MACC1, MAGOHB, MAML2, MAML3, MAN2C1, MAP3K11, MAP3K5, MAP3K8, MAP4, MAP4K5, MAPDA, MAPK14, MAPK1IP1L, MAPKBP1, MARCHF5, MARCHF8, MARCKS,
MARK3, MARS1, MAT2A, MBD2, MBLAC2, MBTPS2, MCCC2, MCFD2, MCL1, MCOLN1, MCTS1, MCUB, MDH1, MDN1, MDS2, MED1, MED10, MED17, MED19, MED20, MED27, MED6, MED9, MEGF9, MEOX1,
METAP1, METTL13, METTL23, METTL2A, METTL2B, METTL4, METTL5, METTL8, METTL9, MFN1, MGAT2, MGST3, MICOS10, MICU1, MIIP, MIMS1, MINDY3, MINPP1, MIR1281, MIR1538, MIR1539, MIR3064, MIR3143, MIR3191, MIR3613,
MIR3652, MIR3714, MIR3926-2, MIR3939, MIR4285, MIR4437, MIR4453HG, MIR449C, MIR4733, MIR603, MIS12, MIS18A, MIS18BP1, MITD1, MKRN1, MKRN2, MLST8, MMS22L, MMUT, MNDA, MOB1A, MOB1B, MOB3A, MOCS3, MON1A,
MON1B, MOSPD3, MOV10, MPHOSPH8, MPI, MRE11, MREG, MRFAP1L1, MRM3, MRPL1, MRPL13, MRPL15, MRPL21, MRPL30, MRPL35, MRPL39, MRPL40, MRPL42, MRPL44, MRPL50, MRPL58, MRPS10, MRPS11, MRPS14, MRPS17,
MRPS18A, MRPS18C, MRPS27, MRPS31, MS4A1, MSL2, MSMO1, MTA2, MTAP, MTBP, MTCH1, MTERF2, MTERF3, MTERF4, MTF2, MTFR1, MTMR6, MTMR9, MTO1, MTPN, MTR, MTREX, MTRF1L, MYB, MYC,
MYLIP, MYLK-AS1, MYO6, MZT1, MZT2A, MZT2B, N4BP2L1, N4BP3, NAA15, NAA20, NAA38, NAA80, NACA, NADSYN1, NANP, NAP1L1, NAT10, NBEAL2, NCBP2, NCF4, NCKAP1L, NCOA3, NCOR1, NCSTN, NDUFA11,
NDUFA3, NDUFA7, NDUFAF1, NDUFB1, NDUFB10, NDUFB3, NDUFB7, NDUFS3, NDUFS5, NEAT1, NEDD9, NEGR1, NEK1, NELFA, NEU1, NEURL2, NEURL3, NFAT5, NFKBIB, NFKBID, NFKBIE, NFXL1, NFYB, NHLRC3, NHP2,
NIBAN3, NIF3L1, NIPSNAP1, NKAPP1, NKIRAS1, NKIRAS2, NKX2-5, NLE1, NLRP1, NLRP3, NLRX1, NMB, NMD3, NME6, NMI, NMNAT1, NMT2, NOA1, NOCT, NOL7, NOL8, NOL9, NOP10, NOP58, NOTCH2NLA,
NOXA1, NPY1R, NR1H2, NR2C1, NR2C2AP, NRAS, NRBF2, NRBP1, NRDC, NSMCE2, NSUN3, NSUN6, NT5C3A, NT5E, NTHL1, NTMT1, NUBPL, NUDCD1, NUDCD2, NUDCD3, NUDT22, NUDT5, NUFIP1, NUP133, NUP42,
NUP43, NUP54, NUP58, NUP62, NUP93, NUSAP1, NUTF2, NXPE3, OAZ1, OCRL, ODAD1, ODAD3, ODAD4, ODF2L, OIP5, OLA1, OPA1, ORMDL3, OS9, OSCP1, OTUB1, OTUD4, OTUD7B, OTULIN, OXCT1,
P2RX4, P3H4, P4HTM, PA2G4, PAAF1, PABIR3, PABPC1, PABPC4, PACRGL, PAFAH1B2, PAFAH1B3, PAFAH2, PAICS, PAK6, PALB2, PANK2, PAQR7, PARL, PARN, PARP3, PBX4, PCBP1-AS1, PCCA, PCCB, PCDHGB7,
PCGF3, PCID2, PCNX2, PDCD10, PDCL3, PDE4A, PDHX, PDIA4, PDIA6, PDRG1, PEF1, PEX11A, PEX11B, PFDN4, PGS1, PHAX, PHF21A, PHTF1, PIERCE2, PIF1, PIGB, PIGC, PIH1D2, PIK3IP1, PIK3R3,
PILRB, PIP5K1A, PITRM1, PKM, PKN2, PKN3, PLAC8, PLCL2, PLEKHA8, PLEKHB2, PLEKHH3, PLEKHJ1, PLEKHM3, PLPP3, PLPP6, PM20D2, PMS1, PMS2P5, PNKP, PNPLA4, PNRC2, POC1B, POC1B-GALNT4, POFUT4, POLI,
POLR2A, POLR2B, POLR2D, POLR2G, POLR2H, POLR2K, POLR2M, POLR3F, POLR3G, POP7, PPFIBP2, PPIEL, PPIH, PPIL3, PPP1CB, PPP1R12B, PPP1R3D, PPP2R1A, PPP2R5A, PPP6C, PRCC, PRDM10, PRDM4, PRKAB1, PRKAB2,
PRKAG1, PRKCSH, PRKN, PRKRIP1, PRPF18, PRPF3, PRPF8, PSAP, PSEN1, PSMA3, PSMA3-AS1, PSMA6, PSMB4, PSMB6, PSMB7, PSMD11, PSMD13, PSMD4, PSMD6, PSMD7, PSMD8, PSMD9, PSME3IP1, PSMG3, PTCD2,
PTDSS2, PTPN4, PTPRCAP, PUM3, PXK, PYCR2, PYGO2, QTRT2, R3HCC1, RAB14, RAB33B, RAB3A, RAB3B, RAB3GAP1, RABGEF1, RABGGTA, RABGGTB, RACGAP1, RAD18, RAD51B, RAD51C, RAD52, RAD9B, RAF1, RANBP1,
RANBP6, RAP2C, RAPGEF2, RARS1, RASAL3, RASSF6, RBBP5, RBBP6, RBL2, RBM14, RBM14-RBM4, RBM15B, RBM28, RBM3, RBPJ, RC3H2, RCC1, RCE1, REL-DT, RELL1, RETSAT, RFC2, RFK, RFX2, RFXANK,
RGPD8, RHBDD1, RHEB, RHOH, RIF1, RIN3, RINT1, RIOK1, RIPK3, RMDN1, RMDN3, RNASE6, RND3, RNF122, RNF168, RNF216, RNF216P1, RNF4, RNF41, RNF6, RNF7, RNF8, RNFT2, RNMT, RNPC3,
RNU11, RNU12, ROCK1P1, RPAP1, RPGR, RPL10, RPL11, RPL18, RPL22L1, RPL23, RPL23A, RPL24, RPL26, RPL26L1, RPL29, RPL31, RPL34, RPL36, RPL36AL, RPL37, RPL39L, RPL41, RPL6, RPN1, RPN2,
RPP14, RPP30, RPS11, RPS14, RPS15, RPS15A, RPS16, RPS20, RPS21, RPS23, RPS24, RPS25, RPS27, RPS28, RPS6KC1, RPS7, RPSA, RPTOR, RPUSD2, RPUSD4, RRP1, RRP8, RSBN1, RSF1, RSL24D1,
RTN3, RTTN, RUBCN, RUFY1, RUNX1, RUNX3, RWDD1, RWDD2B, RWDD4, S100PBP, S1PR1, SAAL1, SACS, SAMD4A, SAMM50, SAMSN1, SAR1B, SARAF, SASS6, SAT1, SBDSP1, SCARNA2, SCFD2, SCG2, SCIMP,
SCN3A, SDAD1, SDHAP3, SDHB, SEC13, SEC22B, SEC23B, SEC24C, SELENOT, SELPLG, SEMA3A, SENP2, SENP7, SERPINB2, SERPINB9, SETBP1, SETD1A, SETDB1, SETMAR, SF3A3, SF3B3, SFI1, SFR1, SFT2D1, SFXN2,
SGF29, SGSM3, SH2D3A, SH3BGRL, SH3KBP1, SHKBP1, SHQ1, SIDT1, SIGMAR1, SIRAL1, SIRT2, SIRT4, SIRT6, SIT1, SKA2, SKA3, SKP2, SLAMF6, SLC14A2, SLC16A14, SLC19A2, SLC1A2, SLC1A3, SLC25A16, SLC25A20,
SLC25A27, SLC25A3, SLC25A39, SLC25A40, SLC25A44, SLC29A2, SLC29A3, SLC2A3, SLC2A5, SLC30A5, SLC35B3, SLC35B4, SLC35D4, SLC36A1, SLC37A3, SLC38A6, SLC38A7, SLC39A1, SLC39A9, SLC60A2, SLC9A8, SLC9D1, SLF2, SLX9, SMAD5,
SMARCA2, SMARCAD1, SMARCD1, SMARCE1, SMC4, SMC5, SMG7-AS1, SMIM26, SMYD5, SNHG11, SNHG3, SNHG6, SNHG7, SNORA37, SNORD1B, SNORD50B, SNRNP200, SNRNP27, SNRPA1, SNRPC, SNRPD1, SNRPG, SNX1, SNX17, SNX18,
SNX5, SOCS2, SOX4, SPA17, SPAG16, SPAG8, SPATA24, SPATS2, SPCS1, SPCS2, SPDL1, SPECC1, SPHK2, SPNS1, SPOCK1, SPP1, SPRED2, SPRY4, SPRYD7, SPSB1, SPTLC1, SPTY2D1, SREK1IP1, SRP54, SRP72,
SRR, SRRM2, SRRM3, SRSF1, SRSF10, SRSF9, SS18, SSBP1, SSBP2, SSR4, ST20, ST3GAL5, STAG3L2, STAG3L3, STAM, STAM2, STAP1, STARD10, STEAP1, STIM2, STK17A, STK17B, STK4, STRADA, STRADB,
STX18, STX18-AS1, STX5, STX8, SUB1, SUGP1, SUGT1, SUGT1P3, SUMF1, SUPT16H, SUZ12P1, SYCE2, TADA1, TAF11, TAF12, TAF13, TAF1C, TAF6, TAF8, TAGAP, TAGLN2, TAMM41, TANGO6, TAPBPL, TARDBP,
TASOR2, TBC1D13, TBC1D14, TBC1D19, TBCCD1, TBCD, TBP, TC2N, TCEA1, TCF12, TCP11L2, TCTN3, TDG, TDRD3, TECPR1, TENT5A, TERC, TEX10, TEX264, TEX9, TFG, TFPT, TGDS, THAP5, THG1L,
THNSL2, THSD1, THUMPD3, TICAM1, TIGD1, TIMCC, TIMM10, TIMM13, TIMM17A, TIPARP, TJAP1, TLE3, TLN1, TLR3, TLR6, TLR7, TM9SF1, TM9SF4, TMBIM6, TMED10, TMEM101, TMEM109, TMEM120A, TMEM129, TMEM131L,
TMEM138, TMEM147, TMEM14B, TMEM156, TMEM175, TMEM179B, TMEM198B, TMEM208, TMEM209, TMEM220, TMEM222, TMEM277P, TMEM39A, TMEM41A, TMEM41B, TMEM53, TMEM60, TMEM63A, TMEM67, TMEM68, TMEM69, TMEM79, TMOD1, TMPO, TMSB4X,
TMT1A, TMTC3, TNFRSF10B, TNFRSF10D, TNFRSF8, TNFSF13, TNFSF15, TNFSF4, TNPO3, TNR, TOB2, TOMM20, TOMM40L, TOMM5, TOMM7, TOMM70, TOP2A, TOX4, TPGS2, TPK1, TPP1, TPP2, TPRA1, TPRKB, TPST1,
TPT1, TRA2B, TRAF1, TRAF6, TRAFD1, TRAK2, TRAM1, TRAPPC11, TRAPPC12, TRERF1, TRIB3, TRIM11, TRIM68, TRIP4, TRIP6, TRIT1, TRMT5, TRNAU1AP, TROAP, TRPC4AP, TRPT1, TSC1, TSC2, TSC22D4, TSEN15,
TSHZ1, TSLIG1, TSLIG3B, TSPAN12, TSPAN19, TSPAN31, TSPAN4, TTC16, TTC17, TTC31, TTC4, TTC5, TTF1, TTI1, TTI2, TTPAL, TUBA1C, TUBB4B, TUFM, TUT1, TUT7, TVP23B, TXLNA, TXN2, TXNDC12,
TXNDC16, TXNRD1, U2AF2, UBA2, UBA6-DT, UBAC1, UBALD1, UBAP1, UBAP2, UBB, UBE2B, UBE2T, UBE2W, UBFD1, UBIAD1, UBL5, UBL7, UBR2, UBR7, UBTF, UBXN2B, UBXN4, UBXN6, UBXN7, UBXN8,
UGGT1, UGP2, UIMC1, ULK4, UNC45A, UNC50, UNC79, UNC93B1, UQCC1, UQCRQ, UROD, USE1, USP15, USP16, USP18, USP3, USP30, USP33, USP34, USP37, USP51, USPL1, UTP11, UTP15, UTP18,
UVRAG, VAMP1, VAMP4, VCAM1, VCP, VEGFA, VIM, VPS18, VPS26C, VPS28, VPS29, VPS33B, VPS37A, VPS37B, VPS4A, VPS4B, VPS50, VPS72, WARS2, WASHC5, WBP4, WDPCP, WDR47, WDR59, WSB1,
XPC, XPNPEP3, XRCC5, XRCC6, XRRA1, XTBD1, YJU2, YKT6, YME1L1, YWHAQ, YY1AP1, ZBED5, ZBP1, ZBTB4, ZBTB40, ZC3H15, ZC3H7A, ZC3H7B, ZC3HAV1, ZCCHC3, ZCCHC4, ZCCHC7, ZCCHC8, ZCCHC9, ZDHHC4,
ZEB1, ZEB1-AS1, ZER1, ZFAND3, ZFAND4, ZFAND5, ZFHX2, ZFP14, ZFP36L1, ZFPL1, ZHX1, ZHX2, ZKSCAN5, ZKSCAN8, ZMPSTE24, ZMYM1, ZMYM5, ZMYM6, ZMYND8, ZNF142, ZNF148, ZNF165, ZNF17, ZNF189, ZNF217,
ZNF227, ZNF23, ZNF230, ZNF248, ZNF25, ZNF251, ZNF260, ZNF271P, ZNF282, ZNF302, ZNF334, ZNF341, ZNF367, ZNF37BP, ZNF394, ZNF410, ZNF425, ZNF432, ZNF436, ZNF438, ZNF462, ZNF484, ZNF490, ZNF506, ZNF519,
ZNF552, ZNF563, ZNF569, ZNF579, ZNF586, ZNF594, ZNF616, ZNF627, ZNF638, ZNF639, ZNF649, ZNF658, ZNF671, ZNF678, ZNF689, ZNF696, ZNF700, ZNF708, ZNF71, ZNF737, ZNF74, ZNF767P, ZNF770, ZNF786, ZNF788P,
ZNF79, ZNF805, ZNF816, ZNF816-ZNF321P, ZNF836, ZNF846, ZNF878, ZNG1C, ZNG1E, ZNHIT2, ZNRF2, ZPR1, ZSCAN21, ZSCAN22, ZSCAN26, ZSCAN30, ZSCAN9, ZUP1, ZW10, ZWILCH, ZXDB, ZZEF1, ZZZ3
